HP_ENDOCARDITIS
Homo sapiens, MSigDB 2026.2.Hs, Human Phenotype Ontology

Endocarditis. An inflammation of the endocardium, the inner layer of the heart, which usually involves the heart valves. [https://orcid.org/0009-0006-4530-3154]

Exact source: HP:0100584

Members (21):
- ADA2 (adenosine deaminase 2)
- C4A (complement C4A (Chido/Rodgers blood group))
- CCR1 (C-C motif chemokine receptor 1)
- ERAP1 (endoplasmic reticulum aminopeptidase 1)
- FAS (Fas cell surface death receptor)
- GBA1 (glucosylceramidase beta 1)
- GGCX (gamma-glutamyl carboxylase)
- HLA-B (major histocompatibility complex, class I, B)
- IFNGR1 (interferon gamma receptor 1)
- IL10 (interleukin 10)
- IL12A (interleukin 12A)
- IL12A-AS1 (IL12A antisense RNA 1)
- IL23R (interleukin 23 receptor)
- KLRC4 (killer cell lectin like receptor C4)
- MEFV (MEFV innate immunity regulator, pyrin)
- OTULIN (OTU deubiquitinase with linear linkage specificity)
- PRKAR1A (protein kinase cAMP-dependent type I regulatory subunit alpha)
- SPINK5 (serine peptidase inhibitor Kazal type 5)
- STAT4 (signal transducer and activator of transcription 4)
- TLR4 (toll like receptor 4)
- UBAC2 (UBA domain containing 2)
